Disease: complex cortical dysplasia with other brain malformations
Species: Homo sapiens
Database: GenCC gene-disease validity submissions
Identifier: MONDO:0000904

Genes (2):
- KIF26A (kinesin family member 26A): strong (autosomal recessive, ClinGen) PMID:36228617 PMID:36564622
- TUBB2B (tubulin beta 2B class IIb): definitive (autosomal dominant, ClinGen) PMID:19465910 PMID:22333901
